Phenotype: Curly eyelashes
Species: Homo sapiens
Database: Human Phenotype Ontology gene annotations
Description: Abnormally curly or curved eyelashes.
Identifier: HP:0007665
Parent terms: is a Abnormal eyelash morphology

Genes with this phenotype in their diseases (16):
- ABCC9 (ATP binding cassette subfamily C member 9): Cantú syndrome (ORPHA:1517, very frequent); hypertrichotic osteochondrodysplasia Cantu type (OMIM:239850)
- BRD4 (bromodomain containing 4): Cornelia de Lange syndrome (ORPHA:199, very frequent)
- DVL1 (dishevelled segment polarity protein 1): Autosomal dominant Robinow syndrome (ORPHA:3107, frequent)
- DVL3 (dishevelled segment polarity protein 3): Autosomal dominant Robinow syndrome (ORPHA:3107, frequent)
- FZD2 (frizzled class receptor 2): Autosomal dominant Robinow syndrome (ORPHA:3107, frequent)
- HDAC8 (histone deacetylase 8): Cornelia de Lange syndrome (ORPHA:199, very frequent)
- KCNJ8 (potassium inwardly rectifying channel subfamily J member 8): Cantú syndrome (ORPHA:1517, very frequent)
- MAU2 (MAU2 sister chromatid cohesion factor): Cornelia de Lange syndrome (ORPHA:199, very frequent)
- NIPBL (NIPBL cohesin loading factor): Cornelia de Lange syndrome (ORPHA:199, very frequent); Cornelia de Lange syndrome 1 (OMIM:122470, 33/39)
- RAD21 (RAD21 cohesin complex component): Cornelia de Lange syndrome (ORPHA:199, very frequent)
- SMARCA2 (SWI/SNF related BAF chromatin remodeling complex subunit ATPase 2): Nicolaides-Baraitser syndrome (ORPHA:3051, frequent)
- SMC1A (structural maintenance of chromosomes 1A): Cornelia de Lange syndrome (ORPHA:199, very frequent)
- SMC3 (structural maintenance of chromosomes 3): Cornelia de Lange syndrome (ORPHA:199, very frequent); Cornelia de Lange syndrome 3 (OMIM:610759, 2/2)
- ST14 (ST14 transmembrane serine protease matriptase): autosomal recessive congenital ichthyosis 11 (OMIM:602400, 3/3)
- STAG2 (STAG2 cohesin complex component): Mullegama-Klein-Martinez syndrome (OMIM:301022)
- WNT5A (Wnt family member 5A): Autosomal dominant Robinow syndrome (ORPHA:3107, frequent)
